Transcription factor: GATAD2A (GATA zinc finger domain containing 2A)
Species: Homo sapiens
Database: ChEA3 tissue library, hematopoietic
Content: genes co-expressed with the factor in samples of this tissue

Co-expressed genes (300):
YBX1, KHSRP, EIF4G1, SCAF1, RBM42, PRRC2A, MTA1, NACC1, PTBP1, TRIM28, HMGA1, MAZ, ERF, ATXN2L, RAVER1, HNRNPUL1, ATAD3A, ZNF768, DCAF15, FASN, CARM1, CLUH, CHERP, EIF5A, CERS1,
PSMD3, LRP5, SCRIB, MTA2, FBXL19, RCC2, ZNF598, SF3A2, HDGF, TRAF7, PRPF19, HNRNPL, ZNF777, ACTN4, TTLL12, CCAR2, NELFB, SENP3, ILF3, RPS2, LMNB2, HNRNPUL2-BSCL2, PRR12, U2AF2, SREBF1,
PPP6R1, DAZAP1, CALM3, BAG6, ELK1, UBE2M, CNOT3, MTSS2, MGAT4B, SDF4, LRFN4, EEF2, YWHAG, POLR2A, ATP2A2, HSF1, HCFC1, UPF1, ZNF787, PCSK9, H2AX, SREBF2, KDM5C, ARHGDIA, EIF4H,
CCDC106, ATP1A1, ZBTB12, LMNB1, GSK3A, GANAB, HIRA, TGFB1, POM121, WDR5, DNM2, FURIN, DVL1, TOMM40, ICAM5, RAC3, KLF16, SLC7A1, UBE2S, LRRC59, VARS1, RAB35, REXO1, HNRNPAB, PHRF1,
ARHGEF2, LDB1, HNRNPM, SART1, ESRRA, PBX2, CLPTM1, PCNX3, AKT1, DDX54, COL18A1, NRROS, PCYT2, LARP1, HNRNPUL2, AP3D1, FSCN1, GNB1, RALY, EIF3B, NSMF, UBE2SP2, TELO2, PPP3R1, NEURL4,
SERBP1, SF3A1, ZNF865, NRARP, UNC13D, PPAN-P2RY11, BOP1, HNRNPK, SSBP4, CEP131, PKN1, SEC61A1, FKBP4, DOT1L, SLC7A5, TMEM250, SCYL1, UBTF, ANAPC2, IRAK1, TNRC18, INTS1, LYL1, TAF15, MARK2,
FSTL5, CSNK1G2, SLC39A7, KHDRBS1, SH3BP5L, SLC1A5, CDC34, PIM1, NDOR1, HYOU1, PODXL2, MSN, ASPNAT, RAD23B, KIFC1, SAFB, SLC6A8, UBALD1, RECQL4, DYNLL2, SKI, DGCR2, ANKRD63, PPP1R9B, FZR1,
SSRP1, SRCAP, PLEKHM2, HK1, PCBP1, CAPNS1, CIC, CALR, EMD, KMT2D, SPINDOC, DNMT1, CAPN15, SCD, CDC20, YKT6, RP11-343C2.11, NOP9, GNB2, RPL6, ATXN7L3, SND1, ODC1, SMARCA4, PABPC1,
CENPB, SSR3, FAM168B, MAF1, FADS2, MAGEA4, SLC52A2, TLN1, ESYT1, ZNF653, TUBB, USP5, USP20, ELAVL1, LONP1, ABHD16B, NUCLEOLIN, HNRNPA3, SURF4, SMARCD1, NCOR2, GLYR1, PIEZO1, TMEM129, SRRT,
SPN, GJD3, PACSIN3, NOTCH1, BLTP2, STRN4, SLC4A2, WDR82, MAP7D1, EIF4A1, ANP32A, CYC1, PRKDC, APH1A, SRRM2, TMEM259, USP19, INPPL1, NOC2L, C1QBP, USF2, MYH9, MAST2, RAI1, PFN1,
PPP1R14B, MCM2, NKX2-4, POLDIP2, IDH2, TSC22D4, UBA2, CPSF1, LSS, AP1B1, INPP5J, CHTF8, SLC19A1, ATN1, NUTM2A, SLC25A10, SBNO2, DDB1, MRPL12, FUS, TLNRD1, GTF3C1, STK40, CTU1, MFN2,
TAOK2, CDKN2A, PTPN23, RANGAP1, SZRD1, ABHD17A, PGAP6, CMIP, IPO7, OPLAH, TPX2, CTC-281F24.5, TMEM164, TNPO2, CDC37, SPTBN2, WDTC1, HNRNPD, UBA1, SF1, RPL4, DHCR24, ZNF628, SRSF1, FOXP4
